Organism: Caenorhabditis elegans
Source: WormEnrichr library GO Biological Process AutoRIF Predicted zscore
Set type: genes predicted for the term from their co-expression with genes already linked to it

Genes (199):
egl-21 F28E10.1 apt-9 R02D5.6 T05H10.8 nssp-58 lgc-57 unc-10 gbb-2 lgc-56 acr-12 pdf-1 glr-5 irk-1 pde-1 lite-1 xbx-9 unc-104 ZK470.1 nrx-1 R05G9.5 F57C7.4 flp-1 T04A8.18 npr-16
rbf-1 mec-3 clh-2 ZC443.4 lgc-38 F10E7.9 T13A10.2 glc-3 Y73F8A.5 dop-2 F47B10.3 acr-2 daf-37 egl-36 unc-79 del-1 tbc-18 pghm-1 dkf-2 lron-4 tag-180 unc-2 lron-6 ins-3 ins-26
kcnl-1 F20D6.8 kcnl-3 ZK1067.4 nlp-50 amt-3 W05F2.7 srw-10 pll-1 kcnl-4 nmr-1 B0222.1 srd-27 unc-46 mec-17 dop-5 str-38 nlp-99 nlp-21 pdfr-1 K02F2.5 cle-1 ins-30 lim-4 C01C4.2
npr-29 frm-8 C15C7.4 srz-47 osm-10 twk-43 npr-28 frpr-5 ncx-4 npr-18 R13H7.2 K04D7.6 F07B10.4 mps-1 lurp-4 exp-2 glb-24 srh-230 gcy-18 degt-1 ins-24 nlp-17 W02C12.2 npr-27 nca-2
tyra-3 mec-10 mfsd-6 dmsr-8 ilcr-1 cab-1 frpr-2 T28D6.5 trk-1 gcy-32 dgk-5 acy-2 gpr-158 nssp-30 T12A7.2 ida-1 sphr-1 F44G4.7 Y106G6G.2 F37A4.6 mec-12 abts-3 unc-41 mec-18 tmem-132
snt-4 twk-17 cah-2 osm-1 mec-7 sbt-1 snn-1 mgl-3 F02C12.2 arcp-1 ser-2 sra-12 dop-3 kvs-2 C13G3.1 che-7 sri-29 pgal-1 mec-1 srsy-2 lron-5 sri-2 ZC581.9 npr-43 F09G8.5
wdr-54 lgc-4 lgc-36 flp-19 F21C10.3 ift-139 scd-2 lgc-58 drn-1 F54G2.1 C12D5.4 zig-2 gar-2 rga-6 qui-1 ZC132.9 K09E4.4 sipa-1 unc-80 mtd-1 cpna-5 unc-25 C34B4.3 klp-13 T01C8.3
DH11.5 tbc-8 madd-4 slo-2 cal-4 T27A10.2 snet-1 C02B8.3 cha-1 pde-4 nhr-158 npr-2 srx-38 ZK54.3 oig-5 mec-9 lgc-12 prhg-1 kvs-1 tig-2 F23D12.3 npr-10 flp-9 T06G6.3

Gene list: proteolysis involved in cellular protein catabolic process (GO:0051603)
